Organism: Homo sapiens
Source: Probes & Drugs

Targets (6):
- CHRM1 (cholinergic receptor muscarinic 1): biochemical pActivity 8.96
- CHRM2 (cholinergic receptor muscarinic 2): biochemical pActivity 9.34
- BLM (BLM RecQ like helicase): biochemical pActivity 4.6
- AMPC: biochemical pActivity 6.2
- CHRM3 (cholinergic receptor muscarinic 3): biochemical pActivity 9.36
- RORC (RAR related orphan receptor C): biochemical pActivity 5.0

Compound: NMS
